Organism: Homo sapiens
Source: ChEA3, Enrichr query co-occurrence library
Content: the 300 genes that most often appear with the factor in gene lists submitted for enrichment analysis

Co-occurring genes (298):
NCOA3, KDM5B, CTDSP2, CHD2, FOXP1, DDIT4, BHLHE40, TNRC6B, RERE, CREBBP, TCF7L2, TXNIP, EGR1, HOOK2, KMT2C, ARID1B, CHD6, PXDN, HHAT, KLHL24, MED13L, PDPK1, BTG1, TRAF3, ANKRD11,
BAZ2B, KDM6B, BCL6, ZFP36L1, ARID5B, TRIO, ABCA1, DNMT3A, KMT2E, LRIG1, JARID2, SRCAP, PKN1, DDR2, ZMYND8, GSE1, RGS2, BCL11A, CHD3, NFIA, NFIB, PTEN, PBX1, ERBIN, TBL1XR1,
SRRM2, ASH1L, EP300, DYRK1A, VEGFA, KAT6B, ZMIZ1, WDFY3, PRKCSH, PIK3R1, DUSP12, HOOK1, DPYSL2, JUN, TSC22D1, ARID1A, NCOR2, KMT5B, HBP1, ATP1B1, FOS, MXI1, AHNAK, ARRDC3, PNRC1,
POLR1G, ABR, SMAD3, CCNG2, ATXN1, WSB1, ZBTB20, TSC22D3, KLF6, KDM4B, SETD5, JUP, SLC2A3, ITM2C, SMARCA2, RFX7, MYH10, NUAK1, CBLB, ZFHX3, MYO9B, BBX, NIBAN1, NFKBIA, PRKCA,
PLPPR3, CUX1, ANK2, DUSP6, NAV2, GNPDA1, SPAG9, SERPINB8, POGZ, CFLAR, ATP2B4, GSK3B, IGF1R, SGK1, COLEC11, CREBRF, MBD5, SLC38A2, PDCD4, KDM3A, NDRG1, JADE2, RNASE12, TRIB1, PFKFB3,
NFAT5, FOXN3, KAT2B, SOX4, NCOA6, JMJD1C, FBXO11, FNDC3B, BPTF, NLRP6, PRNP, FLNB, NCOA2, WNK1, ZEB2, MBNL1, VCAN, FNBP1, CD44, YPEL2, SMARCA4, FOXO3, JUNB, CELSR1, PRKCE,
ADD3, C1D, EFNA2, CHD9, IRS2, FYN, LPP, THBS1, CITED2, NCOA1, ID3, MTSS1, KLF9, SSBP2, RNF38, PCMTD1, WAC, CDKN1A, VIM, SMARCC2, ZFP36L2, DST, SLC38A1, SPEN, ZFP36,
AKAP13, TCF7L1, MYC, ASAP1, BTG2, MACF1, FOSL2, PIGU, ADM, TRIP12, AURKB, NFIL3, KMT2A, BNIP3L, NEDD4L, AHDC1, RORA, HECA, FOXO1, CDK19, RREB1, SVIL, ECE1, CHD7, CSNK1E,
ADNP, NIPBL, ETV6, SATB1, SYNE2, AFF1, CTNNB1, LONP1, PHIP, NAV1, MAP4K4, ULK1, CCND2, MTUS1, ATF7IP, MYCBP2, EPRS1, ABLIM1, CDKN1B, MEF2C, KIF1B, YPEL5, CELF2, TNS3, SRPK2,
MRTFA, MYH9, PIK3IP1, MAML3, MELTF, ITPR1, GLUL, CHD4, PDE4D, PTK2, MTCH1, ITGA6, HOOK3, EIF4G3, MARCKS, ANK3, LRRFIP1, PHF2, TRIM8, NCKAP1, ID2, ARHGAP5, TRPS1, PTPRM, KAT6A,
SMIM29, FCHSD2, SETBP1, BAZ2A, INTS6, AUTS2, TNRC18, FGFR1, NCOR1, APP, SMAD7, TET2, MCL1, UTRN, RFX3, STAT1, ARHGEF2, CADM1, HNRNPU, NR3C1, SH3PXD2A, SORT1, CREB1, RBMS1, RBM39,
DHRS3, SORL1, ZSWIM6, IRF2BPL, KLF7, AXL, AGO2, BRWD1, ANKRD12, POLR1B, PITRM1, ATXN2, DOCK5, CALCOCO1, IGF2R, INSIG1, TCF12, TNFAIP3, PRRC2C, CUL3, LAMC1, MXD4, EPAS1

Transcription factor: PHF21A (PHD finger protein 21A)
